Compound: pioglitazone
Species: Homo sapiens
Database: DrugCentral

Targets (8):
- ABCB11 (ATP binding cassette subfamily B member 11): pIC50 6.52; transporter
- CA2 (carbonic anhydrase 2): pIC50 6.943; enzyme
- CISD1 (CDGSH iron sulfur domain 1): pKi 6.43; unclassified
- CISD2 (CDGSH iron sulfur domain 2): pIC50 5.32; unclassified
- MAOA (monoamine oxidase A): pIC50 4.455; enzyme
- MAOB (monoamine oxidase B): pKi 6.3; enzyme
- PPARA (peroxisome proliferator activated receptor alpha): pEC50 5.18; nuclear hormone receptor
- PPARG (peroxisome proliferator activated receptor gamma): agonist; mechanism of action; pEC50 6.23; nuclear hormone receptor
